Organism: Homo sapiens
Source: KEA3, HIPPIE library
Content: binding partners from HIPPIE

Interacting proteins (64):
- ACTC1 (actin alpha cardiac muscle 1)
- ALYREF (Aly/REF export factor)
- ARRB1 (arrestin beta 1)
- ARRB2 (arrestin beta 2)
- BET1 (Bet1 golgi vesicular membrane trafficking protein)
- CCP110 (centriolar coiled-coil protein 110)
- CDC5L (cell division cycle 5 like)
- CDH1 (cadherin 1)
- CDK1 (cyclin dependent kinase 1)
- CDK5 (cyclin dependent kinase 5)
- CLTC (clathrin heavy chain)
- CNTROB (centrobin, centriole duplication and spindle assembly protein)
- COPZ1 (coat protein complex I subunit zeta 1)
- COQ2 (coenzyme Q2, polyprenyltransferase)
- COX15 (cytochrome c oxidase assembly factor COX15)
- COX17 (cytochrome c oxidase copper chaperone COX17)
- CRY1 (cryptochrome circadian regulator 1)
- CTSD (cathepsin D)
- DIS3 (DIS3 exosome endoribonuclease and 3'-5' exoribonuclease)
- DPF2 (double PHD fingers 2)
- DVL1 (dishevelled segment polarity protein 1)
- EGFR (epidermal growth factor receptor)
- EIF4A3 (eukaryotic translation initiation factor 4A3)
- ESR1 (estrogen receptor 1)
- ESR2 (estrogen receptor 2)
- FBXO6 (F-box protein 6)
- FZD5 (frizzled class receptor 5)
- GORASP2 (golgi reassembly stacking protein 2)
- GTF3A (general transcription factor IIIA)
- GTSE1 (G2 and S-phase expressed 1)
- HNRNPC (heterogeneous nuclear ribonucleoprotein C)
- MAGOH (mago homolog, exon junction complex subunit)
- NINL (ninein like)
- NOP56 (NOP56 ribonucleoprotein)
- NTRK1 (neurotrophic receptor tyrosine kinase 1)
- PCBP2 (poly(rC) binding protein 2)
- PCMT1 (protein-L-isoaspartate (D-aspartate) O-methyltransferase)
- PDLIM1 (PDZ and LIM domain 1)
- PRCC (proline rich mitotic checkpoint control factor)
- RAPGEF2 (Rap guanine nucleotide exchange factor 2)
- RBM8A (RNA binding motif protein 8A)
- SARNP (SAP domain containing ribonucleoprotein)
- SEPTIN11 (septin 11)
- SEPTIN7 (septin 7)
- SH3GLB1 (SH3 domain containing GRB2 like, endophilin B1)
- SNW1 (SNW domain containing 1)
- SOAT1 (sterol O-acyltransferase 1)
- SOD1 (superoxide dismutase 1)
- SOX2 (SRY-box transcription factor 2)
- SPEN (spen family transcriptional repressor)
- SUB1 (SUB1 regulator of transcription)
- SUMO2 (small ubiquitin like modifier 2)
- SUMO3 (small ubiquitin like modifier 3)
- TALDO1 (transaldolase 1)
- TGOLN2 (trans-golgi network protein 2)
- TKT (transketolase)
- TMEM17 (transmembrane protein 17)
- TNF (tumor necrosis factor)
- TOMM20 (translocase of outer mitochondrial membrane 20)
- TOMM22 (translocase of outer mitochondrial membrane 22)
- UBAP2 (ubiquitin associated protein 2)
- VDAC1 (voltage dependent anion channel 1)
- XPO1 (exportin 1)
- ZFYVE9 (zinc finger FYVE-type containing 9)

Kinase: SCYL2 (SCY1 like pseudokinase 2)
